regulation of proteolysis
Aspergillus nidulans FGSC A4, Gene Ontology annotations

Any process that modulates the frequency, rate or extent of the hydrolysis of a peptide bond or bonds within a protein.

Identifier: GO:0030162
Synonyms: regulation of peptidolysis
Parent terms: is a regulation of protein metabolic process
Regulates: regulates proteolysis
Child terms with annotated genes: negative regulation of proteolysis (1); positive regulation of proteolysis (1)
Aspect: biological process
Evidence codes: IBA biological aspect of ancestor; IMP mutant phenotype

Genes annotated directly (4):
- ANIA_04255 (hexokinase hxkC): acts upstream of or within, IMP PMID:17226029
- ANIA_08404 (YbhB/YbcL family Raf kinase inhibitor-like protein): involved in, IBA
- ANIA_06179 (NEDD8 family protein RUB1): involved in, IBA
- ANIA_02180 (protein xprF): acts upstream of or within, IMP PMID:11102357; IMP PMID:17226029

Further genes annotated to more specific terms (2):
phb1 ANIA_05906
